histone demethylase activity
Caenorhabditis elegans, Gene Ontology annotations

Catalysis of the removal of a methyl group from a histone.

Identifier: GO:0032452
Parent terms: is a protein demethylase activity; is a histone modifying activity
Child terms with annotated genes: histone H3 demethylase activity (14); histone H4 demethylase activity (2)
Aspect: molecular function
Evidence codes: IEA electronic annotation

Genes annotated directly (3):
- jmjd-3.1 (JmjC domain-containing protein;Lysine-specific demethylase jmjd-3.1): enables, IEA
- jmjd-3.3 (JmjC domain-containing protein): enables, IEA
- utx-1 (JmjC domain-containing protein): enables, IEA

Further genes annotated to more specific terms (13):
jmjd-3.2, jhdm-1, jmjd-1.1, dpy-21, amx-1, psr-1, rbr-2, jmjc-1, jmjd-5, jmjd-2, jmjd-1.2, lsd-1, spr-5
